Compound: VARENICLINE
Species: Homo sapiens
Database: Probes & Drugs

Targets (15):
- CHRNA1 (cholinergic receptor nicotinic alpha 1 subunit): biochemical pActivity 5.09
- CHRNA2 (cholinergic receptor nicotinic alpha 2 subunit): biochemical pActivity 7.03; cellular pActivity 7.09
- CHRNA3 (cholinergic receptor nicotinic alpha 3 subunit): biochemical pActivity 8.6; cellular pActivity 8.66
- CHRNA4 (cholinergic receptor nicotinic alpha 4 subunit): agonist, partial agonist; biochemical pActivity 9.66; cellular pActivity 7.03; drug target
- CHRNA5 (cholinergic receptor nicotinic alpha 5 subunit): cellular pActivity 5.66
- CHRNA6 (cholinergic receptor nicotinic alpha 6 subunit): biochemical pActivity 7.34
- CHRNA7 (cholinergic receptor nicotinic alpha 7 subunit): biochemical pActivity 7.46; cellular pActivity 6.9
- CHRNB1 (cholinergic receptor nicotinic beta 1 subunit): biochemical pActivity 5.09
- CHRNB2 (cholinergic receptor nicotinic beta 2 subunit): agonist, partial agonist; biochemical pActivity 9.66; cellular pActivity 7.03; drug target
- CHRNB3 (cholinergic receptor nicotinic beta 3 subunit): biochemical pActivity 7.34
- CHRNB4 (cholinergic receptor nicotinic beta 4 subunit): biochemical pActivity 7.26; cellular pActivity 7.68
- CHRND (cholinergic receptor nicotinic delta subunit): biochemical pActivity 5.09
- CHRNG (cholinergic receptor nicotinic gamma subunit): biochemical pActivity 5.09
- ESR1 (estrogen receptor 1): biochemical pActivity 5.34
- HTR3A (5-hydroxytryptamine receptor 3A): biochemical pActivity 4.89
